gluconeogenesis
Saccharomyces cerevisiae, YeastCyc, ConsensusPathDB

Genes (23):
ENO2 PYC2 MAE1 PGI1 GPM2 TDH2 PGK1 MDH2 MDH1 PCK1 FBA1 PYC1 ENO1 YOR283W MDH3 ERR3 GPM3 TDH3 FBP1 TDH1 ERR1 DET1 ERR2
